Phenotype: morphogenesis of embryonic epithelium
Species: Danio rerio
Database: ZFIN single-gene phenotypes, by affected structure or process
Description: The process in which the anatomical structures of embryonic epithelia are generated and organized.
Identifier: GO:0016331
Parent terms: is a morphogenesis of an epithelium; is a embryonic morphogenesis
Child terms with annotated genes: embryonic epithelial tube formation (23); neural plate morphogenesis (12); neural fold formation (1); optic cup morphogenesis involved in camera-type eye development (24)
Aspect: biological process

Genes whose perturbation gives this phenotype (1):
- rbm19 (RNA binding motif protein 19): (process quality) rbm19<fw07g/fw07g> (TL) ZDB-PUB-030728-19

Further genes annotated to more specific terms (56):
adamts16, atp1a1a.1, ccdc85b, ccdc88c, cdh2, col15a1b, def6a, dvl2, dvl3a, efhc2, eftud2, emx2, fgf22, foxc1a, foxd3, fzd8a, grk5, hspa8, hspb7, htt, kank3, lama1, lamb1a, lin7c, lrp5,
mab21l2, map1b, nedd1, nin, ntn1a, paf1, pals1a, pard6gb, pax2a, pigp, pitx2, plxna1a, pnpo, ptk7a, rarga, rerea, rnf111, s1pr2, scrib, sema6ca, slbp, sphk2, sufu, swap70b, tdgf1,
tfap2a, tln1, traf4a, vangl2, vsx2, wnt5b
